# Fibrosis

Organism: Rattus norvegicus
Source: miEAA, miRWalk Diseases mature

microRNAs (8):
rno-miR-132-3p, rno-miR-146a-5p, rno-miR-150-5p, rno-miR-194-5p, rno-miR-200a-3p, rno-miR-27a-3p, rno-miR-27b-3p, rno-miR-31a-5p
